GO term: determination of left/right symmetry
Species: Xenopus tropicalis
Database: Gene Ontology annotations
Description: The establishment of an organism's body plan or part of an organism with respect to the left and right halves. The pattern can either be symmetric, such that the halves are mirror images, or asymmetric where the pattern deviates from this symmetry.
Identifier: GO:0007368
Synonyms: determination of left/right asymmetry
Parent terms: is a determination of bilateral symmetry; part of left/right pattern formation
Child terms with annotated genes: epithelial cilium movement involved in determination of left/right asymmetry (7); determination of heart left/right asymmetry (10); determination of digestive tract left/right asymmetry (1)
Aspect: biological process
Evidence codes: IBA biological aspect of ancestor; IEA electronic annotation; IMP mutant phenotype; ISS sequence or structural similarity

Genes annotated directly (1):
- galnt11 (polypeptide N-acetylgalactosaminyltransferase 11): acts upstream of or within, IMP PMID:24226769

Genes annotated directly: acts upstream of or within, IEA (8):
- arl6 (ARF like GTPase 6)
- daw1 (dynein assembly factor with WDR repeat domains 1)
- dnai1 (dynein, axonemal, intermediate chain 1)
- LOC100493912 (matrix metalloproteinase-21)
- mmp21 (matrix metallopeptidase 21)
- mmp21l (matrix metalloproteinase 21 like)
- pkd2 (polycystin 2, transient receptor potential cation channel)
- wdr18 (WD repeat domain 18)

Genes annotated directly: acts upstream of or within, ISS (5):
- cited2 (Cbp/p300-interacting transactivator, with Glu/Asp rich carboxy-terminal domain, 2)
- dand5 (DAN domain family member 5, BMP antagonist)
- gdf3 (growth differentiation factor 3)
- nodal1 (nodal homolog 1)
- zic3 (Zic family member 3)

Genes annotated directly: involved in, IBA (5):
nek8, dnaaf19, dnaaf1, dnaaf4, nphp3

Further genes annotated to more specific terms (13):
setdb2, rfx3, foxn4, LOC108648942, dnaaf11, cemip2, bcor, ccdc39, ofd1, LOC101731483, ccdc40, ctnnd1, cer1
